# Inflammatory abnormality of the eye

Organism: Homo sapiens
Source: Enrichr library DisGeNET
Set type: genes associated with a disease
Resource: https://www.disgenet.org

Genes (34):
ACE2, AGT, AIRE, AKR1B1, ALDH3A2, ANGPT1, AOC3, APRT, CD274, CTLA4, CYBA, F2R, F2RL1, FGFR3, HLA-A, HLA-B, HLA-DPB1, HMGB1, IL12B, IL6, LOX, MIP, MLX, NR1I2, NR3C2,
PDCD1LG2, PRTN3, PTPN22, PWAR1, REN, SLC52A1, SLC52A2, TM7SF2, TNF
